foramen ovale closure (GO:0035922)
Homo sapiens, miEAA, GO Annotations indirect mature

microRNAs (25):
hsa-miR-190a-3p, hsa-miR-943, hsa-miR-3613-3p, hsa-miR-139-3p, hsa-miR-1277-5p, hsa-miR-6893-5p, hsa-miR-219b-3p, hsa-miR-5011-5p, hsa-miR-665, hsa-miR-6808-5p, hsa-miR-1827, hsa-miR-582-5p, hsa-miR-940, hsa-miR-4252, hsa-miR-5700, hsa-miR-4768-3p, hsa-miR-655-5p, hsa-miR-4722-5p, hsa-miR-448, hsa-miR-302f, hsa-miR-5694, hsa-miR-4537, hsa-miR-101-3p, hsa-miR-6840-3p, hsa-miR-4728-3p
